Organism: Aspergillus nidulans FGSC A4
Source: Gene Ontology annotations
Aspect: biological process
Evidence codes: IBA biological aspect of ancestor

Genes annotated directly (2):
- ANIA_08874 (dynamin-related GTPase DNM1): involved in, IBA
- clu1: involved in, IBA

GO term: intracellular distribution of mitochondria
Any process that establishes the spatial arrangement of mitochondria within the cell.
Identifier: GO:0048312
Synonyms: mitochondria positioning within cell; mitochondrion positioning within cell
Parent terms: is a mitochondrion distribution
